# GOBP_NEGATIVE_REGULATION_OF_RESPONSE_TO_STIMULUS

Organism: Mus musculus
Source: MSigDB 2026.2.Mm, GO biological process

negative regulation of response to stimulus

Members (1938):
Trim72, Siglecg, Xiap, Cyld, Lpl, Crtc3, Pip5kl1, Cdkn2a, Oas1h, Ripk1, Eny2, Necab2, Map2k5, Mlxipl, Spink1, Meis3, Nr4a2, Tnr, Homer2, Ctnna1, Gpr161, Tnk1, Fcrl5, Ulk3, Gata1,
Dusp13b, Leprot, Cd86, Coro1b, Tbc1d24, Notch4, Ift80, Clasp2, Onecut2, Stat1, Amer1, Serpinb9b, F12, Trib1, Rhoh, Fam76b, Nrarp, Zfp592, Azi2, Rnf26rt, Npff, Wdr41, Arrb2, Mrtfa, Spi1,
Twsg1, Sox13, Kctd1, Limd1, Cst7, Ywhab, Aph1b, Tcf21, Cd200r3, Rnf149, Ndufc2, Chrna9, Hyal2, Hgs, Appl1, Sox9, Trim21, Hapstr1, Prkar2a, Adipor1, Fgb, Ubxn1, Pde8b, Apoh, Trim32,
Pten, Prnp, Snca, Lax1, Nlk, Sh2d1b2, Notum, Vdac2, Gpc3, Casp8, Zdhhc9, Pim1, Grin3a, Gsc, Camk2b, Cul3, Tet1, Dlk1, Mdm2, Tnfrsf1a, Inha, Sema3a, Hyou1, Gm45837, Arhgap30,
Gabarap, Tsg101, Axin2, Psg23, Dusp9, Prelid1, Aif1, Rnf152, Sap130, Plek, Csf2, Ghr, Pde7a, Lrrk2, Pdcd10, Hey2, Cnot1, C1qtnf12, Pdcd1, Sox30, Mc5r, Nfatc1, Castor1, Ubxn2a, Akt1,
Mup1, Gpr158, Ndrg2, Itga3, Sag, Becn2, Tspan15, Mnt, Nkx3-1, Chrdl1, Ddx3x, Cck, Adtrp, Pp2d1, Epm2a, Pdgfb, Atxn7, Rasa4, Cd22, Epha5, Lpcat3, Ghitm, Rc3h2, Armc10, Lgr4,
Mrap2, Pibf1, Ddias, Nr1h2, Chmp6, Erfe, Bag5, Hfe, Phldb2, Otud3, Slit3, Zfp366, Ppp1r10, Ppm1a, Cd24a, Nanog, Ywhag, Srms, Drd3, Creb3, Prkar1a, Dact3, Tpbg, Snx5, Lect2,
Ube2w, Plg, Otub1, Kank2, Ifi207, Ing1, Bfar, Mmrn2, Clec12a, Rnf115, Nlrp4b, Apln, Riok3, Maz, Tfpi, Fyn, Mad2l1bp, Tgif1, Ikbkb, Irs1, Extl3, Xylt1, Nt5c2, Vps11, Oas1a,
Sesn1, Fpr2, Ash1l, Arrdc1, Bicd1, Enpp1, Nppa, Tnip2, Cd55, Sar1b, Ddb1, Prkaca, Lilrb4a, Klrk1, Tpsab1, Cr1l, Bmi1, Adamts12, Spn, Cd200r2, Tbx20, Syvn1, Phip, Dsg3, Otud7b,
Qars1, Isl1, Pdpk1, Smchd1, Irak2, Ski, Nucb2, Ube2d1, Git1, Pfdn5, Pde4a, Nck1, Pam16, Foxo1, Tmx1, Sec14l1, Cd274, Aoah, Pf4, Bace1, Cnot3, Ezr, Usp14, Acvr1, Dmd,
Trim45, Rack1, Ceacam1, Mvp, Abl1, Thbs1, Bok, Cttn, Cacnb3, Frmd8, Atg5, Diaph1, Src, Hhex, Aars2, Inpp5f, Rgs14, Klf7, Foxp3, Ier3, Cep63, Dusp22, Grk3, Aph1c, Rnf26,
Tgfbr3, Eid2, Ucn, Foxh1, Npy, Rin3, Cd200, Rasal3, Adamts18, Tnfaip6, Nr5a2, Pcgf2, Dnajb9, Cit, Gpr108, Creb3l1, Rnf169, Usp15, Slamf1, Dusp8, Ppp2ca, Sema3f, Lrp4, Tff2, Pde4c,
Sost, Slc6a3, Drd1, Igf2, Mtnr1b, Nlgn3, Trim28, Cdh2, Abl2, Hamp, Ghsr, Ercc6, Dbn1, Nme5, Bbs4, Crebrf, Pdcd6, Tle2, Castor2, Ikbkg, Tap2, Acp4, Il10, Ptprt, Gfral,
Lztr1, Ahr, Sulf1, Socs3, Zdhhc18, Dyrk1a, Kif26a, Atf6b, Tmem14a, Cyp26b1, Stap1, Mapkapk5, Vps25, Sema5a, Grb10, Rnf167, Otulin, Nlrc3, Cd3e, Keap1, Rnf7, Paqr3, Irf4, Cd55b, Dusp1,
Trex1, Cd276, Tank, Dsg2, Rcan1, Lyn, Irf1, Lyar, Pip4k2b, G2e3, Cnmd, Glg1, Mocs2, Palm, Adra1b, Ift122, Psmd10, Prdm16, Lingo1, Peli2, Anxa4, Lrp6, Hlx, Hhip, Zdhhc12,
Selenos, Peg10, Mettl3, Entrep1, Dusp19, Cers2, Skor2, Adora2a, Ncoa7, Gdnf, Rnf125, Lemd2, Rnf113a1, Prkaa2, Tmem131l, Rph3al, Hgf, Sh3rf2, Klre1, Sh3bp4, Rasip1, Dyrk2, Tnfrsf1b, Hey1, Lif,
Lzts2, Rtn4, Prmt2, Trim60, Homer3, Col2a1, Oas1f, Oprl1, Ogt, Syt11, Chordc1, Nphp3, Atxn3, Stmn1, Klhl22, Plcl2, Sting1, Mfhas1, Ppp2r1a, Hipk3, Bcl2l1, Usp7, Dusp16, Pck1, Shank2,
Il36rn, Rtn4rl1, Arhgap17, Sin3a, Ckmt1, Fkbp5, Gnai2, Mmrn1, Lmbr1l, Them4, Wnt7b, Slc2a10, Ffar4, Pde4b, Siglece, Cd72, Agt, Tyro3, Cartpt, Prkcq, Rps6kb2, Mosmo, Phlpp1, Il22ra1, Zfp536,
Ltf, Uchl1, Cd2ap, Trap1, Fgf9, Kics2, Ing2, Commd1, Ptprd, Agrp, Rpgrip1l, Rab7, Rif1, Fuz, Ctla4, Serpinb9c, Ccl2, Rnf34, Dkkl1, Prex1, Gdf3, Dtx4, Trim30a, Heyl, Myoz2,
Ptpn1, Pyy, Itprip, Zfyve28, Slc24a4, Nckap1l, Nkiras1, Nlrx1, Ada, Il19, Ppia, Sap30, Nt5e, Sox2, Tob1, Neo1, Blvrb, C1qtnf3, Ptprr, Mecom, Hipk2, Mob4, A2m, Birc6, Stk3,
Gpr155, Arhgap35, Rasa3, Sar1a, Tab3, Dab2ip, Nr1h3, Ifi35, Fgl2, Lpxn, Htt, Adrb2, Cdkn2d, Nlrp6, Ankrd6, Arap3, Il2, Il20rb, Glis2, Map4k4, Ctnnb1, Nlrc5, Trim11, Ppp1r13l, Ppara,
Tle3, Masp1, Shld1, Lbh, Ercc4, Ly6g6e, Pebp1, Ccl5, Pttg1ip, Klrd1, Cldn18, Onecut1, Ctla2a, Tnfsf18, Ptprf, Pias1, Gclm, Trib3, Gpr18, Sema6a, Tsc1, Hspa1a, Ubac2, Rasa2, Smpdl3b,
Fcmr, Rnf39, Rab7b, Scyl2, Clu, Trim33, Dlg1, Sirpa, Chst11, Grid2, Hmga2, F2rl1, Raf1, Fbxw8, Higd1a, Cd74, Rab13, Pcbp2, Cpe, Map2k3, Nr1h4, Atad5, Ogg1, Rbms3, Adm,
Tgfbr1, Dok2, Atad3a, Pip4k2c, Zbtb7b, Dcst1, Nr3c1, Clec4g, Smad3, Tspan6, Rora, Sap30l, Ptgr1, Prkg1, Dvl1, Prkn, Muc19, Atg12, Bak1, Prdx2, Htra1, Il17rd, Lrrc14, Rgs18, Ska1,
Sigirr, Wnt1, Epha7, Vrk3, Rbpms2, Wnk1, Rtkn2, Adcyap1, Cdon, Fgfrl1, Ppp5c, Sirt7, Fabp7, Mapk7, Dand5, Psmb4, Ptpn2, Nos3, Gfer, Tbc1d10c, Lonp1, Cd80, Egfl7, Arhgap12, Traf1,
Ccn3, Amer2, Arhgap25, Parp14, Fstl4, Chrna10, Nlrp4c, Ppp3ca, Pde10a, Naip2, Fgf10, Arhgap44, Fbn2, Bmp5, Deptor, Fignl2, Lfng, Ctnna2, Tulp3, Ncoa5, Icam1, Trafd1, Aim2, Grk1, Ndrg4,
Prex2, Nf1, Gli3, Oas1e, Mbip, Rrn3, Hsph1, Htra3, Arhgap22, Sfn, Cd300a, Ptch2, Ncl, Itfg2, Adipoq, Adgrg3, Klrb1b, Kctd21, Cripto, Strip2, Trp53, Mir675, Hic1, Gdf15, Tax1bp3,
Spry2, Arrb1, Gpr182, Dag1, Tle7, Drd4, Sav1, Scly, Tnfaip8l1, Gsdma3, Gpc1, Snx1, Dnaja1, Slamf8, Itga6, Grk2, Ppp2cb, Gprasp1, Insig2, Szt2, Vps35, Drd2, Psca, Tldc2, Mpig6b,
Il13, Ryk, Tnfrsf14, Alg13, Sqstm1, Cilp, Mstn, Trim59, Atf3, Cd96, Arid4b, Mapk14, Dll3, Mup3, Mif, Ywhaz, Ruvbl2, Ccar2, Gp1ba, Ppef1, Nfatc4, Shh, Ddit4, Minar1, Hspa1b,
Hdac3, Kdm6a, Stat5a, Tnfaip8l2, Pias3, Sirt2, Phb1, Gstp1, Naip1, Gfi1, Hif1a, Tmprss6, C1qbp, Cby1, Pdia6, Nr2f2, Il1b, Wnt3a, Hmgb2, Map3k7, Serping1, Stk11, Sorl1, Strn4, Nol3,
Kctd10, Ccnc, Rgs16, Smurf1, Fcrlb, Dcaf13, Chrna7, Igf1r, Pim3, Defb21, Ubr1, Errfi1, Nbl1, Tlr4, Slc35f6, Polq, Cygb, Apc, Grb14, Tle4, C5ar2, Dapk1, Ptgir, Nop53, Nmur1,
Pde3b, Prdm1, Tmc8, Bdkrb2, Pld2, Cd46, Usp20, Tcf7l2, Csk, Heg1, Enpp3, Mark3, Wnt5a, Tle1, Map3k20, Uaca, Pde6a, Acod1, Apoa1, Sirt1, Akt1s1, Jak2, Il33, Clec2d, Aars1,
Bcl2l2, Pin1rt1, Ucn2, Isg15, Siah2, Kmt5a, Tsc2, Ptpre, Dusp26, Smad7, Rgs5, Cd200l1, Bcl6, Socs2, Kng1, Sesn3, Dyrk3, Cd109, Ins1, Men1, Tle6, 4930438A08Rik, Stambp, Plekha1, Trim31,
Spart, Zbtb7a, Sco1, Mup4, Cryba1, Tgfb3, Tpt1, Thbd, Timp2, Dhx58, Inpp5k, Rgs7, Alox12, Nod2, Nfkbid, Clec12b, Nprl3, Tert, Strap, Cxcl13, Wnt3, Phlda3, Ivns1abp, Fbxo31, Tnfsf4,
Mmp9, Smarca4, Ascl2, Csnk2a1, Rrm2b, Zfp35, Brap, Trp73, Rffl, Ppm1b, Ccdc3, Sulf2, Usp47, Dusp4, Fam89b, Abhd17a, Cyp19a1, E130311K13Rik, Tmem88, Il22b, Prkaa1, Snx25, Spred3, Tmbim1, Mkks,
Syk, Phf14, Huwe1, Slc12a2, Gmip, Mesp1, Ryr1, Tmem170b, F2, Bmf, Hsf1, Diaph2, Trim39, Bmp4, Mat2a, Tsku, Mapkap1, Ell3, Gigyf2, Ncor2, Rps6ka6, Ube2n, Dll1, Nepn, Oprm1,
Gsk3b, Apoe, Barx1, Mir154, Kng2, Mtor, Cgnl1, Fbxl2, Sla2, Smpdl3a, Firrm, Bcl9l, Herc4, Erbin, Il7r, Hdac6, Stat2, Myoz1, Lrp2, Dkk2, Gdpd5, Rabgef1, Wdr24, Mad2l2, Calr,
Cnksr3, Pafah1b1, Smim30, Naip5, Esr1, Tgfb1, Rgs12, Prkar2b, Serpine2, Marveld3, Npc1, Fbxw11, Sh2b3, Rps6ka1, Mkrn2, Cidea, Obscn, Arrdc3, Dlc1, Sinhcaf, Sesn2, Ddit3, Il1rl1, Spry1, Endog,
Socs1, Trim15, Mdm4, Stub1, Clock, Radx, Dkk3, Ghrl, Oas3, Dusp10, Snai2, Dlk2, Sh3gl2, Ccr2, Sike1, Ptger4, Cth, Rasl11b, Noc2l, Samsn1, Rfx4, Tut4, Pla2g5, Gpr21, Rnf170,
Tap1, Actn3, Nphp4, Nup62, Ctnnd1, Peli1, Znfx1, Spx, Ppp2r3a, Pde1b, Pde4d, Wnt16, Fstl3, Grk5, Lag3, Helb, Skor1, Il6, Aunip, Efna1, Gpatch3, Oga, H2bc21, Traip, Usp5,
Gpr45, Socs5, Pip4k2a, Faim, Nagk, Tle5, Crim1, Dkk4, Ets1, Reg3a, Ubqln2, Spr, Egfr, Plau, Ythdf2, Nedd4, Tmbim6, Ldlrad4, Nkd2, Ecm1, Adora1, Gpr17, Invs, Pink1, Ror2,
Plat, Tpbgl, Cd33, Cd59b, Rtel1, Nlrp4a, Six3, Nmi, Tkfc, Pik3ip1, Spred2, Wnt5b, Usp38, Mapk8ip1, Grn, Cdh5, Gas6, Tnfrsf22, Nkd1, Abca7, Rc3h1, Grina, Rho, Egln1, Phb2,
Atp2b4, Slc35c1, Angpt1, Ddx39a, Hells, Fga, Lpar1, Nr0b1, Yju2, Susd4, Vwc2, Cx3cl1, Dab2, Adamtsl2, Dpp4, Pik3r2, Igf1, Herpud1, Usp25, Pik3ap1, Rps6kb1, Gsk3a, Mmp14, Sbno1, Il1rn,
Ankrd26, Fnip1, Chac1, Ubr5, Plin5, Trim67, Anxa1, Sufu, Snx6, Mvk, Psme3, Hrg, Ndfip1, Wnt11, Lemd3, Ephb2, Vgll4, Nodal, Cx3cr1, Eno1, Met, Ikbip, Stk38, Mcoln1, Dgkd,
Kctd13, Hacd3, Rgs4, Nherf4, Plk1, Pik3cb, Phpt1, Prkcd, Arr3, Il4, Gstp2, Magi2, Pde3a, Adcy3, Pbld2, Muc1, Cactin, Cxcl17, Wwox, Rb1cc1, Mtm1, Chd8, Car3, Ubash3b, Slit2,
Dkk1, Agap2, Megf8, Eif3a, Mir143, Pycr1, Cpne1, Tax1bp1, Usp10, Bax, Lgals9, Shisa6, Bambi, Traf3ip2, Krt1, Pde5a, Angpt2, Acaa2, Abhd8, Sfrp5, Rgs21, Igfbp5, Arhgap42, Dlg5, Ubqln1,
Unc5b, Zc3h12a, Optn, Atf4, C4bp, Mefv, Sgms1, Zfp36, Plxna3, Sarm1, Irak3, Clasp1, Klk14, Pde1c, Rnf113a2, Arhgap29, Grm5, Pmepa1, Nf2, Meak7, Apcdd1, Cd300lf, Grem2, Prdm15, Gata3,
Cry2, C9orf72, Nr4a3, Cav3, Ifnb1, Rbm12, Ddah1, Epo, Fndc4, Lrrc32, Rhoa, Macroh2a1, Ppif, Col3a1, Proc, Il22ra2, Ajuba, Gas1, Mfn2, Eif4e2, Wfikkn1, Cxxc4, Kctd6, Fer, Rbbp4,
Pvrig, Mllt3, Apc2, Cdh3, Parp1, Rgs20, Akt3, Jak3, a, Pde9a, Lgals3, Abr, Wwc2, Dact1, Fem1al, Nlrp4f, Ptpro, Stambpl1, Il6st, Lgmn, Mapkbp1, Cadm1, Serpine1, Cav2, Gramd4,
Parp10, Itgb1, Pla2g10, Gper1, Cbs, Rgs1, Ubash3a, Lats2, Tnfrsf4, Aatf, Slmap, Atxn1, Smcr8, Bpifb1, Ucma, St6gal1, Inpp5a, Adar, Nxn, Prmt5, Aspn, Pcbp4, Emilin1, Serpinb9g, Scg2,
Cdk11b, C1qtnf1, Fzd1, Lrp1, Laptm5, Cr2, Fgl1, Erbb3, Nkx2-1, Tnip3, Dusp29, Il12b, Nudt16l1, Inpp5d, Stat6, Crk, Nrp1, Thy1, Ripk2, Wfdc1, Anxa5, Ilrun, Tbx1, Cyp7b1, Muc16,
Pea15a, Dusp7, Nherf2, Ppp3cb, Hdac7, Nfkbie, Sdhaf2, Ripor1, Oxr1, Shld3, Itpripl1, Sfrp1, Nectin4, Plk3, Lgals1, Snai1, Ptpn22, Pbp2, Ctnnbip1, Bid, Apod, Cavin3, Dhrs3, Rela, Ranbp9,
Dlx1, Nploc4, Samhd1, Nlrp1a, Mre11a, Elf1, Map2k1, Ggnbp2, Pias4, Pawr, Havcr2, Trp53bp1, Pdgfra, Dcn, Ezh2, Synj2bp, Znrf4, Capn1, Pld4, Tjp2, Cgas, Igtp, Serpinb9d, Svip, Anxa2,
Il2ra, Il1r2, Rgma, Ufl1, Per1, Tnf, Tmem278, Ncoa2, Sh2d1a, Mdga1, Crhr2, Rasal1, Metrnl, Irgm2, Ripor2, Brms1, Rgs19, Arhgap45, Tmed2, Trpv1, Gcg, Mir7578, Lox, Marchf5, Dgkz,
Xbp1, Tarbp2, Ptgis, Nono, Tmem161a, Nrg1, Nr1d2, Myoc, Cdk5rap3, Ptger3, Peli3, Ptpn11, Prkcz, Fzd6, Ska3, Trim65, Hdac1, Fgfr3, Veph1, Znrf3, Kat5, Mgrn1, Sox10, Gpx1, Traf3ip1,
Itga1, Taok3, Acp5, Ranbp2, Dlx2, Psen2, Btnl2, Csnk1a1, Prkdc, Cblb, Il7, Eya1, Hspb1, Mup5, Bcl2, Usp18, Cthrc1, Cyren, Cask, Pin1, Macir, Rad54b, Kank1, Dact2, Mapk3,
Wwc1, Ace2, Nlrp3, Gpr37l1, Rictor, Naip6, Ube3a, Fgg, Rita1, Cul5, Ahsg, Loxl3, Usp4, Il4i1, Mc4r, Neurod1, Ppt1, Vasn, Vsig4, Rnf146, Tbc1d1, Itch, Sod1, Bmp2, Mcc,
Rgs13, Dnm2, Sstr4, Brd4, Smad5, Sgta, Cd9, Eppk1, Grk4, Hspa5, Sfrp4, Trim40, Fhl2, Ngfr, Fktn, Fbln1, Nrxn1, Vwc2l, Padi2, Siva1, Cnot9, Strip1, Psma1, Gstp3, Tbc1d7,
Akt2, P2rx7, Tns2, Senp2, Ddrgk1, Kif7, Traf6, Egr1, Myocd, Prkacb, Mir210, Gps2, Syngap1, Otud4, Madd, Spred1, Csnk1e, Cblc, Wif1, Trp63, Rnf126, Sostdc1, Arg1, Flcn, Cxcl12,
Eng, Mir423, Lmo3, Palm3, Btrc, Rnf213, Cmya5, Mtmr4, Pkhd1, Mdfi, Itgav, Mapk8ip2, Rtca, Cd5, Gata4, Wdr91, Cdk20, Adam17, Ticam2, Vsir, Tlr6, Depdc5, Mcl1, Cib1, Bmper,
Gpr31b, Cpb2, Usp49, Il17a, Shisa2, Irgm1, Rassf2, Ppef2, Vcp, Ptpn6, Edn1, Kdm1a, Zfp451, Dab1, Mpv17l, Irak1, Herc2, 2210016L21Rik, Sharpin, Foxj1, Muc4, Rbbp7, Smad6, Bmp7, Marchf7,
Gata2, Arid4a, Park7, Slc8a3, Otud5, Pbld1, Lrig2, Spry4, Ndufaf2, Cish, Tmem127, Slc27a4, Tab2, C1ql4, Kremen1, Nfkb1, Reg3b, Klhl15, Rps3, Sh3glb1, Inhba, Phactr4, Cat, Vps18, Nprl2,
Slc25a5, Chp1, Pkia, Crkl, Calca, Tnfrsf23, Tbx21, Asah2, Ar, Alpk2, Wnt4, Kptn, Adra1a, Socs4, Wtip, Nfkbia, Robo1, Fem1a, Pak5, Rnf43, Tgfb2, Serpinb9h, Ccr1, Nkiras2, Prkcb,
Mdk, Fancb, Dusp6, Igbp1, Strn3, Morn3, Dicer1, Zmynd11, Recql5, Amfr, Ldlr, Dusp2, Tmem196, Il10ra, Rubcn, Bcl2l10, Lao1, Vhl, Lrfn5, Pde1a, Ep300, Parl, Sh3rf1, Tspan8, Opa1,
Pid1, Nkx2-5, Tmem53, Ovol3, Tnfaip3, Nfe2l2, Wfikkn2, Nherf1, Serpinb9, Siglech, Runx2, Ptgs2os, Gipr, Il4ra, Itpr1, Frzb, Cd59a, Ovol2, Mrap, Vtn, Aplp1, Il12a, Mmp3, Smpd3, Nfkbil1,
Tnfaip1, Serpinf2, Klf4, Grb2, Ptch1, Ptprc, Npy1r, Spaar, Adgra2, Cadm4, Cyrib, Appl2, Cer1, Notch1, Il22, Ctdspl2, Nck2, Epn2, Ucp2, Ywhae, Rbx1, Lep, Triap1, Igsf1, Ccdc22,
Rnf31, Fignl1, Mup2, Ptprj, Mup11, Klhl31, Dll4, Hif1an, Ttll12, Prickle1, Fgf2, Prkca, Spsb3, 1700017B05Rik, Tnfrsf11b, Nmu, Birc7, Cry1, Grem1, Nenf, Pias2, Pglyrp1, Fcgr2b, Fam3a, Chrdl2,
Vegfa, Cdk12, Cbfa2t2, Taf3, Ythdf3, Fbxo7, Shld2, Brca1, Pdcd4, Pde6c, Cav1, Mest, Wfs1, Sh3bp1, Ptpmt1, Brms1l, Pbk, Mmp28, Treml1, Gnai3, Cd160, Zfp385a, Cd44, Grin1, Rgs2,
Rps19, Lamp2, Rtn4r, Inpp5e, Gba1, Bcl3, Trem2, Fbn1, Stradb, Uri1, Il27ra, Mul1, Hspa8, Sall3, Foxf1, Cptp, Pdx1, Npy5r, Tafa3, Cd200r4, Stmn3, Adcyap1r1, Ptgs2, Ufd1, Arnt,
Tmem64, Gli2, Ppp6c, Hmgcr, Psenen, Hmox1, Scai, Styxl2, Dgkg, App, Tfap2a, Ccdc88c, G3bp1, Parp3, Itgb1bp1, Txndc12, Hc, Asxl1, Sox17, Ptprs, Kctd11, Faf1, Ptpn5, Sall1, Frk,
Plaur, Ins2, Ajap1, Rfng, Ddit4l, Daxx, Tbx18, Cdc42se1, Gpx2, Ubr2, Smurf2, Lats1, Ccdc125, Cdh1, Epha4, Trim38, Prdm14, Rgs8, Pde8a, Chrd, Ackr3, Sfrp2, Mctp1, Twist1, Bmal1,
Stk4, Dusp5, Oas1d, Psen1, Fzd9, Jagn1, Dusp3, Skil, Nr1h5, Prkar1b, Ncor1, Dnaja3, Pycard, Pde11a, Fkbp1b, Fst, Tcim, Cd69, Inppl1, Cul7, Tafa5, Gclc, Stk25, Serpinb9e, Serpinb9f,
Cnot7, Klkb1, Lmna, Snip1, Nr1d1, Mir147, Zp3r, Pparg, Pld3, Arhgap24, Alox15, Oas1c, Nectin2, Foxo3, Shisa3, Sod2, Banf1, Rgs17, Cflar, Parpbp, Fermt1, Pvr, Arg2, Fam120a, Bank1,
Otop1, Ercc1, Senp3, Aurkb, Tigit, Rab23, Dnm1, Reg3g, Bicc1, Bdnf, Fbxw7, Lyplal1, Ints9, Stat3, Ubqln4, AI182371, Bcl2l12, Ptpru, Tnip1, Insig1, Robo2, Pomc, Aida, Ybx3, Gli1,
Lefty1, Fbp1, Dok1, Trabd2b, Aqp11, Slit1, Zgpat, Slc39a8, Sac3d1, Btn2a2, Gp5, Suds3, Lmbrd1, Prmt1, Grk6, Prap1, Sigmar1, Mlip, Cntnap2, Faiml, Faim2, Slc8a1, Rb1, Chek2, Glrx,
Atm, Jade1, Yap1, Smad4, Cnot2, Fbh1, Tns3, Foxp1, Tmsb4x, Litaf, Draxin, Pde7b, Samtor, Aplnr, Rapgef1, Pou5f1, Crhbp, Mmp12, Emd, Nanos3, Zfp653, Dynlt1b, Pde6b, Fxn, Smpd1,
Mad1l1, Apela, Pdgfa, F11, Cbl, Axin1, Nog, Esr2, Hdac2, Sh2d1b1, Gprc5a, Ggt7, Bcr, Cul1, Sgk3, Fbxo38, Tlr9, D130043K22Rik, Nlrp4e, Nlrp12, Tbk1, Pdcd1lg2, Bend6, Bbs2, Hjv,
Fxr1, Foxm1, Cd200r1, Gbp7, Alox5, Elf4, Agtr2, Wwtr1, Sirt3, Wnk2, Neurl1a, Adra2a, Olfm4

Exact source: GO:0048585
